RXRB (retinoid X receptor beta)
Homo sapiens, ChEA3 tissue library, lung

Content: genes co-expressed with the factor in samples of this tissue

Co-expressed genes (300):
RGL2 BAG6 PBX2 ZBTB22 VPS52 CMTR1 RING1 GLYR1 WDR6 SH2B1 DDR1 ATF6B SLC39A7 HIP1R EHMT2 HDAC7 DNAJB2 UBN1 RUSF1 MTCH1 APH1A CLSTN1 USP19 TAF1C TEAD3
FBRS CRACR2B PIAS3 INO80E IL17RC PATZ1 IL17RE MLLT6 NRBP2 ATP1A1 QARS LSM14B DVL3 SMARCD2 RANBP10 CHD3 AQP5 SH3GLB2 PPP1R1B EPHB3 KAT2A TNK2 KCNN4 LEMD2 ILRUN
BRPF3 FOXC1 HOXC12 OBSL1 MAGEF1 GABBR1 CREB3L4 DDX39B FDCSP ANAPC2 NDRG2 GLP1R SLC35B2 EML3 MLLT1 SOX10 GNAS GDPD5 CLK2 NPY1R APP ARVCF BARX2 CYB561 PRR27
GIGYF1 RP11-2C24.9 PPL TRAF4 VTCN1 C6orf89 SLC35E2B PRELID3BP4 PHF2 SOX8 AGAP3 ADCY6 TMEM63B TLE5 SNRNP70 PTTG1IP ERBB3 SPTSSB ZNF358 CNOT12 LMO4 ROGDI PRRC2A TMEM123 NUMA1
CLDN10 OXGR1 SF1 SFRP1 PHF10 MBD6 INPPL1 NFIX FAM3D ZDHHC8 GBA2 RP11-1212A22.4 EPCAM CDC42BPG PTK7 PRSS8 TAOK2 C21orf140 RFNG NPR2 MATCAP1 SKIC2 TESK1 CUL7 SLC25A29
ZNF768 OTX1 TOM1L2 SREBF2 CCNL2 CPSF7 ZBTB12 MAPK11 MELTF GNL1 ROPN1B RGP1 UPF1 ZMIZ2 CHMP4B EHBP1L1 DVL1 ARHGEF2 CAMSAP3 NPEPL1 LDB1 PLXNB1 TMEM94 CCHCR1 LAMP1
HNRNPUL2 PCGF3 DMPK CLPSL1 TOMM20 ATAT1 KRT23 TEAD2 ELMO3 PIP4K2B SERTAD4 ANKS1A AKT1 LTBP3 AHSA2P SUN1 BRD2 CALML5 PCED1A CD24 SLC4A11 TJAP1 PCMTD2 PPP1R1A ZNF512B
PRLR ZNF692 PALMD HMGB3P24 DDAH2 SH3BP4 OR7E156P ZNF862 RANBP9 ARFGAP1 KCNS1 RP11-949J7.8 HRCT1 RAB11FIP3 PEX5 UBQLN4 NET1 PLEKHB1 ODAM AC006449.1 AC006449.2 RNF44 VPS37C EPS8L1 SOX13
LAMB2 ARHGEF17 FOXO4 FUS TNPO2 KLHDC3 FBRSL1 SPACA4 DAB2IP SLC5A8 CRAMP1 KHNYN POFUT2 OSBPL7 DTX4 DLG3 ZC3H7B UBXN6 GTF2H4 ZNF513 FOXP4 FAM193B RASGEF1C MSH5-SAPCD1 XAB2
DHX16 NAXD RPS10 PUM2 CDK5RAP3 PACSIN2 RPS11 DGCR2 SEC24C PALM3 DYNLL2 PLXNA1 KRTAP21-1 ROPN1 WASH3P HDAC11 PROM1 PLCG1 GORASP1 CPSF1 AC138969.4 SYT7 NPDC1 RP11-276H19.4 RHBDF1
EPHB4 PPIL2 CHAD MEGF6 NCOA5 HDAC10 CCDC120 ZNF444 MSL1 VANGL2 PTPRF HNRNPA3 CSNK1D SRF BICDL2 TMEM8B RTN4RL1 AC024937.6 SGSM2 STK36 PAIP1 EHF ESRP2 TUBGCP6 ATN1
PLD2 ENGASE ZNF740 RPL22 PAN2 ZBTB7B BTBD2 LENG8 SORBS3 MAPK8IP3 ISY1-RAB43 TRIM26 PRKACA GNB1 ATXN2L AP000344.4 MIB2 PKN1 UBP1 PTOV1 FZD7 WDTC1 RGL3 EEF1A1 SBF1
